Organism: Homo sapiens
Source: DisGeNET, all sources
Class: Anatomical Abnormality

Score 0.3 or more (3):
ALOX5, ILK, TRPM7

Score 0.1 to 0.3 (3):
HDAC2, PMS2, PTEN

Score below 0.1, mostly text-mined (63):
- APC (APC regulator of Wnt signaling pathway)
- CDX2 (caudal type homeobox 2)
- PPARG (peroxisome proliferator activated receptor gamma)
- BRAF (B-Raf proto-oncogene, serine/threonine kinase)
- CTNNB1 (catenin beta 1)
- IGF1 (insulin like growth factor 1)
- MGMT (O-6-methylguanine-DNA methyltransferase)
- MLH1 (mutL homolog 1)
- TP53 (tumor protein p53)
- KRAS (KRas proto-oncogene, GTPase)
- AHR (aryl hydrocarbon receptor)
- BRCA1 (BRCA1 DNA repair associated)
- RUNX3 (RUNX family transcription factor 3)
- CD80 (CD80 molecule)
- CD86 (CD86 molecule)
- CCN2 (cellular communication network factor 2)
- DCN (decorin)
- EGF (epidermal growth factor)
- EGFR (epidermal growth factor receptor)
- ERBB3 (erb-b2 receptor tyrosine kinase 3)
- GH1 (growth hormone 1)
- FFAR2 (free fatty acid receptor 2)
- GSTM1 (glutathione S-transferase mu 1)
- GSTP1 (glutathione S-transferase pi 1)
- GUCA2A (guanylate cyclase activator 2A)
- GUCA2B (guanylate cyclase activator 2B)
- IGFBP2 (insulin like growth factor binding protein 2)
- IL1B (interleukin 1 beta)
- MUTYH (mutY DNA glycosylase)
- ODC1 (ornithine decarboxylase 1)
- OGG1 (8-oxoguanine DNA glycosylase)
- PTGS2 (prostaglandin-endoperoxide synthase 2)
- PTPRF (protein tyrosine phosphatase receptor type F)
- SFRP2 (secreted frizzled related protein 2)
- TERT (telomerase reverse transcriptase)
- VDR (vitamin D receptor)
- WT1 (WT1 transcription factor)
- CXCR4 (C-X-C motif chemokine receptor 4)
- NTT (Noncoding transcript in T cells)
- MFAP5 (microfibril associated protein 5)
- PROM1 (prominin 1)
- PER2 (period circadian regulator 2)
- KL (klotho)
- ABI1 (abl interactor 1)
- PLK2 (polo like kinase 2)
- CYSLTR1 (cysteinyl leukotriene receptor 1)
- DKK1 (dickkopf Wnt signaling pathway inhibitor 1)
- SATB2 (SATB homeobox 2)
- GREM1 (gremlin 1, DAN family BMP antagonist)
- FOXD3 (forkhead box D3)
- ACAD8 (acyl-CoA dehydrogenase family member 8)
- ACKR3 (atypical chemokine receptor 3)
- TET1 (tet methylcytosine dioxygenase 1)
- MUC16 (mucin 16, cell surface associated)
- SLCO6A1 (solute carrier organic anion transporter family member 6A1)
- GSTK1 (glutathione S-transferase kappa 1)
- MIR137 (microRNA 137)
- MIR18A (microRNA 18a)
- MIR182 (microRNA 182)
- MIR19B1 (microRNA 19b-1)
- MIR200C (microRNA 200c)
- MIR135B (microRNA 135b)
- HPP1

Disease: Colonic Polyps
UMLS: C0009376
